Organism: Mus musculus
Source: Gene Ontology annotations
Aspect: cellular component
Evidence codes: IBA biological aspect of ancestor; IDA direct assay; IEA electronic annotation; IMP mutant phenotype; ISO sequence orthology; ISS sequence or structural similarity; TAS traceable author statement

Genes annotated directly (53):
- Fhod1 (formin homology 2 domain containing 1): colocalizes with, IEA; ISO
- Actn4 (actinin alpha 4): colocalizes with, IDA PMID:23890175 | located in, IDA PMID:15841212; IEA; ISO
- Lcp1 (lymphocyte cytosolic protein 1): colocalizes with, ISO
- Ablim3 (actin binding LIM protein family, member 3): is active in, IBA | located in, IEA; ISO PMID:22684256
- Tpm4 (tropomyosin 4): located in, IEA; ISO PMID:16236705
- Tek (TEK receptor tyrosine kinase): colocalizes with, ISO
- Fermt2 (fermitin family member 2): located in, IDA (part of fibroblast) PMID:16876785; IDA (part of keratinocyte) PMID:16876785; IEA
- Myh14 (myosin, heavy polypeptide 14): located in, IDA PMID:15774463; IEA
- Cnn2 (calponin 2): located in, IEA; ISO PMID:16236705
- Pdlim2 (PDZ and LIM domain 2): is active in, IBA | located in, ISO
- Xirp1 (xin actin-binding repeat containing 1): colocalizes with, ISO
- Tlnrd1 (talin rod domain containing 1): colocalizes with, IDA PMID:20610383
- Sh2b2 (SH2B adaptor protein 2): located in, IDA PMID:15946664
- Tmsb15b2 (thymosin beta 15b2): located in, IDA PMID:19233202
- Fhl3 (four and a half LIM domains 3): is active in, IBA | located in, IDA PMID:12704194
- Pstpip1 (proline-serine-threonine phosphatase-interacting protein 1): located in, IDA PMID:9265651
- Xirp2 (xin actin-binding repeat containing 2): colocalizes with, IBA; IEA; ISO
- Daam1 (dishevelled associated activator of morphogenesis 1): is active in, IBA | located in, IDA (part of podocyte) PMID:20534871; IEA; ISO
- Pdlim1 (PDZ and LIM domain 1 (elfin)): is active in, IBA | located in, ISO; IEA
- Myh10 (myosin, heavy polypeptide 10, non-muscle): located in, IDA (part of cardiac muscle cell) PMID:12893741; IMP PMID:14617807; IDA PMID:14699073; ISO; 1 more
- Pdlim7 (PDZ and LIM domain 7): is active in, IBA | located in, IDA PMID:15946664
- Zyx (zyxin): is active in, IBA | located in, IEA; ISO
- Klhl2 (kelch-like 2, Mayven): located in, ISO PMID:10397770
- Micall2 (MICAL-like 2): colocalizes with, IDA PMID:23890175
- Myl12b (myosin, light chain 12B, regulatory): is active in, IBA | located in, IDA PMID:21126233
- Shroom4 (shroom family member 4): located in, IDA (part of embryo) PMID:17009331
- Myh7 (myosin, heavy polypeptide 7, cardiac muscle, beta): located in, IDA PMID:21126233
- Coro2b (coronin, actin binding protein, 2B): located in, ISO (part of podocyte) PMID:29162887
- Vangl2 (VANGL planar cell polarity 2): located in, IDA PMID:24302887
- Actn1 (actinin, alpha 1): colocalizes with, IDA PMID:23890175 | located in, TAS PMID:15841212; ISO; IEA
- Synpo (synaptopodin): is active in, IBA | located in, IDA PMID:15841212
- Synpo2 (synaptopodin 2): is active in, IBA | located in, ISO; IEA
- Dst (dystonin): located in, IDA PMID:14576348; IEA
- Myl9 (myosin, light polypeptide 9, regulatory): is active in, IBA; IEA; ISO | located in, IDA PMID:21126233
- Myh6 (myosin, heavy polypeptide 6, cardiac muscle, alpha): located in, IDA PMID:21126233
- Sorbs1 (sorbin and SH3 domain containing 1): located in, IDA PMID:9461600
- Flnb (filamin, beta): located in, IDA PMID:11807098; IEA
- Palld (palladin, cytoskeletal associated protein): located in, IDA PMID:10931874; ISO; IEA
- Bag3 (BCL2-associated athanogene 3): located in, ISO; IEA
- Acta2 (actin alpha 2, smooth muscle, aorta): located in, ISO; IEA
- Ablim1 (actin-binding LIM protein 1): is active in, IBA | located in, IEA; ISO PMID:22684256
- Mst1r (macrophage stimulating 1 receptor (c-met-related tyrosine kinase)): located in, IDA PMID:12606483
- Myh11 (myosin, heavy polypeptide 11, smooth muscle): located in, IDA PMID:8593698; IEA
- Cyba (cytochrome b-245, alpha polypeptide): located in, ISO; IEA
- Myh9 (myosin, heavy polypeptide 9, non-muscle): located in, IDA (part of myoblast) PMID:16895968; ISO; ISS; IEA
- Gas2l2 (growth arrest-specific 2 like 2): colocalizes with, ISS; IBA; ISO | located in, IEA
- Bloc1s6 (biogenesis of lysosomal organelles complex-1, subunit 6, pallidin): is active in, IDA PMID:19116644; IBA
- Pdlim4 (PDZ and LIM domain 4): is active in, IBA | located in, ISO; IEA
- Mlph (melanophilin): located in, IDA (part of fibroblast) PMID:16247022; IDA (part of melanocyte) PMID:16247022
- Gas2l1 (growth arrest-specific 2 like 1): colocalizes with, IDA PMID:12584248; IBA; ISO | located in, IEA
- Enah (ENAH actin regulator): located in, IDA PMID:8861907
- Tpm3 (tropomyosin 3, gamma): located in, ISO PMID:16236705
- Mylk (myosin, light polypeptide kinase): is active in, IBA | located in, IEA; ISO

Genes annotated directly: located in, ISS; IEA; ISO (4):
- Fscn1 (fascin actin-bundling protein 1)
- Lima1 (LIM domain and actin binding 1)
- Luzp1 (leucine zipper protein 1)
- Sipa1l3 (signal-induced proliferation-associated 1 like 3)

Genes annotated directly: located in, ISO (17):
Prkcz Vcl Ror1 Actb Septin11 Septin5 Amot Cttn Tpm1 Nebl Mprip Nox4 Ilk Ptk2 Septin7 Pxn Dlc1

Genes annotated directly: located in, IEA (12):
- Evl (Ena-vasodilator stimulated phosphoprotein)
- Ppp1r12c (protein phosphatase 1, regulatory subunit 12C)
- Cttnbp2nl (CTTNBP2 N-terminal like)
- Dixdc1 (DIX domain containing 1)
- Spef1 (sperm flagellar 1)
- Ppp1r12b (protein phosphatase 1, regulatory subunit 12B)
- Rai14 (retinoic acid induced 14)
- Ppp1r12a (protein phosphatase 1, regulatory subunit 12A)
- Afap1l1 (actin filament associated protein 1-like 1)
- Gas2 (growth arrest specific 2)
- Asb2 (ankyrin repeat and SOCS box-containing 2)
- Afap1 (actin filament associated protein 1)

Genes annotated directly: is active in, IBA (5):
Ldb3, Lpp, Pdlim3, Pdlim5, Trip6

Genes annotated directly: located in, IEA; ISO (4):
Septin9, Coro1b, Pgm5, Dctn4

Genes annotated directly: is active in, IBA | located in, ISS; IEA; ISO (4):
Limch1, Fblim1, Fam107a, Acta1

GO term: stress fiber
A contractile actin filament bundle that consists of short actin filaments with alternating polarity, cross-linked by alpha-actinin and possibly other actin bundling proteins, and with myosin present in a periodic distribution along the fiber.
Identifier: GO:0001725
Synonyms: stress fibre
Parent terms: is a actomyosin; is a contractile actin filament bundle
